Regulator: mmu-miR-1194 (microRNA 1194)
Species: Mus musculus
Database: RegNetwork

Targets (93):
- Tcf7l2 (transcription factor 7 like 2, T cell specific, HMG box)
- Rbpj (recombination signal binding protein for immunoglobulin kappa J region)
- Rgs7bp (regulator of G-protein signalling 7 binding protein)
- Creb1 (cAMP responsive element binding protein 1)
- Elavl1 (ELAV like RNA binding protein 1)
- Thada (thyroid adenoma associated)
- Pnisr (PNN interacting serine/arginine-rich)
- Pakap (paralemmin A kinase anchor protein)
- Lrrc39 (leucine rich repeat containing 39)
- Shisa6 (shisa family member 6)
- Bmpr1b (bone morphogenetic protein receptor, type 1B)
- Rnf214 (ring finger protein 214)
- Top2b (topoisomerase (DNA) II beta)
- Bmi1 (Bmi1 proto-oncogene, polycomb ring finger)
- Igfbp5 (insulin-like growth factor binding protein 5)
- Vapa (vesicle-associated membrane protein, associated protein A)
- Rasa2 (RAS p21 protein activator 2)
- Slc10a7 (solute carrier family 10 (sodium/bile acid cotransporter family), member 7)
- Nova1 (NOVA alternative splicing regulator 1)
- Mecp2 (methyl CpG binding protein 2)
- Lrrtm2 (leucine rich repeat transmembrane neuronal 2)
- Serp1 (stress-associated endoplasmic reticulum protein 1)
- Ank2 (ankyrin 2, brain)
- Arid2 (AT-rich interaction domain 2)
- Stmn2 (stathmin-like 2)
- Btrc (beta-transducin repeat containing protein)
- Mga (MAX gene associated)
- Cd2ap (CD2-associated protein)
- Nr2e1 (nuclear receptor subfamily 2, group E, member 1)
- Ecm1 (extracellular matrix protein 1)
- Zic3 (zinc finger protein of the cerebellum 3)
- Atp2b1 (ATPase, Ca++ transporting, plasma membrane 1)
- Spen (spen family transcription repressor)
- Dst (dystonin)
- Actr3 (ARP3 actin-related protein 3)
- Npr3 (natriuretic peptide receptor 3)
- Entpd7 (ectonucleoside triphosphate diphosphohydrolase 7)
- Lcorl (ligand dependent nuclear receptor corepressor-like)
- Ets1 (Ets proto-oncogene 1, transcription factor)
- Nsg1 (neuron specific gene family member 1)
- Ppargc1b (peroxisome proliferative activated receptor, gamma, coactivator 1 beta)
- Ptgr3 (prostaglandin reductase 3)
- Hif1a (hypoxia inducible factor 1, alpha subunit)
- Lrrtm3 (leucine rich repeat transmembrane neuronal 3)
- Rab30 (RAB30, member RAS oncogene family)
- St8sia4 (ST8 alpha-N-acetyl-neuraminide alpha-2,8-sialyltransferase 4)
- Trio (triple functional domain (PTPRF interacting))
- Szrd1 (SUZ RNA binding domain containing 1)
- Fkbp9 (FK506 binding protein 9)
- Nrep (neuronal regeneration related protein)
- Dyrk2 (dual-specificity tyrosine phosphorylation regulated kinase 2)
- Taok1 (TAO kinase 1)
- Cnn3 (calponin 3, acidic)
- Uqcc1 (ubiquinol-cytochrome c reductase complex assembly factor 1)
- Nfib (nuclear factor I/B)
- Ppp2r2a (protein phosphatase 2, regulatory subunit B, alpha)
- Stag2 (STAG2 cohesin complex component)
- Atxn10 (ataxin 10)
- Kif3b (kinesin family member 3B)
- AI597479 (expressed sequence AI597479)
- Crk (Crk proto-oncogene, adaptor protein)
- Csnk2a1 (casein kinase 2, alpha 1 polypeptide)
- Slc41a1 (solute carrier family 41, member 1)
- Dpy19l3 (dpy-19 like C-mannosyltransferase 3)
- Hgf (hepatocyte growth factor)
- Rad54l2 (RAD54 like 2 (S. cerevisiae))
- Ccdc88a (coiled coil domain containing 88A)
- Nlgn1 (neuroligin 1)
- Api5 (apoptosis inhibitor 5)
- Lmo4 (LIM domain only 4)
- Ankib1 (ankyrin repeat and IBR domain containing 1)
- Slc16a2 (solute carrier family 16 (monocarboxylic acid transporters), member 2)
- Erbin (Erbb2 interacting protein)
- Phlpp2 (PH domain and leucine rich repeat protein phosphatase 2)
- Sephs1 (selenophosphate synthetase 1)
- Xpo1 (exportin 1)
- BC052040
- Rragc (Ras-related GTP binding C)
- Tbl1xr1 (Tbl1x/y related 1)
- Kalrn (kalirin, RhoGEF kinase)
- Ppp3cb (protein phosphatase 3, catalytic subunit, beta isoform)
- Sh3glb1 (SH3-domain GRB2-like B1 (endophilin))
- Champ1 (chromosome alignment maintaining phosphoprotein 1)
- Lgalsl (galectin like)
- Fndc5 (fibronectin type III domain containing 5)
- Nol7 (nucleolar protein 7)
- Zfp668 (zinc finger protein 668)
- Ammecr1l (AMME chromosomal region gene 1-like)
- Irs4 (insulin receptor substrate 4)
- Csgalnact1 (chondroitin sulfate N-acetylgalactosaminyltransferase 1)
- Zkscan1 (zinc finger with KRAB and SCAN domains 1)
- Celf2 (CUGBP, Elav-like family member 2)
- Efnb1 (ephrin B1)
